Compound: RIVANICLINE
Species: Homo sapiens
Database: Probes & Drugs

Targets (6):
- CHRNB4 (cholinergic receptor nicotinic beta 4 subunit): biochemical pActivity 4.34; cellular pActivity 5.27
- CXCL8 (C-X-C motif chemokine ligand 8): antagonist
- CHRNA7 (cholinergic receptor nicotinic alpha 7 subunit): biochemical pActivity 4.44; cellular pActivity 5.1
- CHRNA3 (cholinergic receptor nicotinic alpha 3 subunit): biochemical pActivity 4.34; cellular pActivity 5.27
- CHRNB2 (cholinergic receptor nicotinic beta 2 subunit): biochemical pActivity 6.48; cellular pActivity 7.58
- CHRNA4 (cholinergic receptor nicotinic alpha 4 subunit): biochemical pActivity 6.48; cellular pActivity 7.58
